# HCFC1

Organism: Homo sapiens
Source: Harmonizome dataset ChEA Transcription Factor Targets
Set type: transcription factor
Association: target gene-transcription factor associations from low-throughput or high-throughput transcription factor functional studies
Measurement: association by data aggregation

host cell factor C1. This gene is a member of the host cell factor family and encodes a protein with five Kelch repeats, a fibronectin-like motif, and six HCF repeats, each of which contains a highly specific cleavage signal. This nuclear coactivator is proteolytically cleaved at one of the six possible sites, resulting in the creation of an N-terminal chain and the corresponding C-terminal chain. The final form of this protein consists of noncovalently bound N- and C-terminal chains. The protein is involved in control of the cell cycle and transcriptional regulation during herpes simplex virus infection. Alternatively spliced variants which encode different protein isoforms have been described; however, not all variants have been fully characterized. [provided by RefSeq, Jul 2008] (NCBI Entrez Gene Database, 3054)

Genes (296):
GDI2, GTF3C6, AP2M1, ING3, KIF2C, GSK3A, RPIA, DHX38, TIPIN, CBX1, SYT3, FTO, ABCF2, CREBZF, NUDCD3, RPP38, RPL26, CNTF, GTF2H4, PRCC, BANP, ZDHHC14, PUM3, LSM3, UQCR10,
HARBI1, ZNF2, UFD1, INTS9, PSMF1, EDEM3, MRPL34, CEP170, VTI1B, PNO1, CSNK2B, RBM39, ZNF189, ST3GAL2, MRE11, DHX33, C2CD3, NDC1, ATG13, CCT5, SFSWAP, VPS25, RALGAPB, SMARCC2, GPANK1,
ORMDL3, ZNF689, NUDCD1, VRK1, NFKBIB, ZNF691, TMEM101, DDX23, LCORL, TIMM9, MRPL50, RAB29, BCL2L12, SLC25A19, SHMT2, TPTE2, RUBCN, FMC1, CHCHD3, EML6, RPL10A, TACC3, TIAL1, DDX49, ACAD11,
MZF1, RPS7, CTU1, FBXL19, TRIM23, TMEM43, TMEM129, NAA38, CDCA3, RPS18, STYXL1, YIPF2, UBE2D3, CMSS1, NMT1, GTSE1, MMACHC, MRPL11, ZNF408, ZMAT5, BUB3, PPRC1, TXNL4B, SUGP1, UBR2,
XPC, PRMT6, HSPA4, C6orf120, LSG1, ANKFY1, ARHGAP1, HSPA9, NDUFA7, KBTBD7, CDC25A, POLG, CDK5, HMBOX1, HMG20A, VPS50, METTL26, QRICH1, QTRT2, KRR1, VPS52, SHARPIN, ERH, ZFYVE1, MAF1,
GRK4, NOSIP, OGFOD1, RNASE4, IFRD1, RPGRIP1L, NUBP2, ENKD1, ALKBH8, ELP6, MRPS25, KLHDC4, MDH2, GPR108, ZFP82, REXO4, ATPSCKMT, TMEM94, RPS23, MAU2, CBR4, NOP14, CDC45, GTF2I, RAB11A,
KATNB1, COPE, MRPL42, PRIM1, BOD1, KBTBD6, RANGAP1, NSUN3, LRRC41, SUPT5H, CDK12, EIF4A3, NELFA, LTA4H, BRCA1, KNL1, ARF3, NDUFB5, STXBP4, CYB5D1, NDUFS7, PRPF31, ZCCHC8, RPS19, PEAK1,
UNK, BTRC, ZFP91, CFAP418, FAM168A, MRPL47, ILF2, POLRMT, ZNF729, PPP2R5B, ZNF566, ENY2, PRPF19, PPME1, SPSB3, RPS28, TNFAIP1, CHCHD4, PRMT5, SMUG1, TFPT, RPL27, C1orf159, RBM15, RIC8B,
NUDT13, CIAO2A, RAB1B, ZNF263, ACP6, POLR3E, CCDC57, PSMC5, PPP1R12B, SUCLG1, CIC, WDR77, TUBD1, USP5, FBXO48, LLGL1, DFFB, TIA1, IREB2, COX11, BTBD10, SIRT2, CEP162, WDR27, RPS27A,
DYNC1I2, DCUN1D2, CNTD1, THAP11, TRAPPC13, PHB1, CSTF2T, PPP2R3C, DBR1, LUC7L2, DENR, SDCCAG8, PEMT, MRPS14, EDRF1, ANKRD49, ZNF444, RRAGA, NUDT21, NBR1, TIMM29, SNX27, C12orf43, TTC14, ZNF286A,
IRF3, SLC9D1, ABI1, RPS6KB1, PCM1, TSSC4, PRRG2, GFUS, UQCRH, ZNF565, ARSK, TIMM22, MOB1A, FBXW11, SLC25A11, DFFA, TACO1, ZNF354A, CLEC16A, KCTD5, RNF167, ACP2, CENPT, CCT8, HAUS6,
FBXO8, FAM53C, PHF12, ZNF219, ZBTB40, RNF44, UBA5, SLC35B4, PPP4R3B, ASXL1, SCG3, IFTAP, DNAAF10, CHMP4B, SALL4, CANT1, ATP5PB, H4C8, YWHAG, FTSJ3, IFT20

Link: http://www.ncbi.nlm.nih.gov/gene/3054
